adult glutamatergic doublesex AbN (male) neuron
Drosophila melanogaster, Alliance of Genome Resources curated wild-type expression

Adult doublesex AbN neuron of the adult male that is also glutamatergic (Pavlou et al., 2016). This class encompasses all of the neurons innervating phallic and periphallic musculature (Pavlou et al., 2016). Some of these neurons appear to be synapsed by the GABAergic AbN neurons (Pavlou et al., 2016). There are approximately 80 of these cells per male (Pavlou et al., 2016).

Identifier: FBbt:00047380
Synonyms: dsx/vGlut-AbN (male)
Parent terms: is a adult abdominal doublesex (male) neuron; is a adult glutamatergic doublesex AbN neuron

Genes expressed here (2):
- dsx (doublesex): (adult stage, in situ reporter) PMID:27855059
- VGlut (Vesicular glutamate transporter): (adult stage, in situ reporter) PMID:27855059
